actomyosin (GO:0042641)
Caenorhabditis elegans, WormEnrichr library GO Cellular Component AutoRIF

Set type: genes linked to the term through PubMed papers that mention both

Genes (75):
gpa-16, fhod-1, unc-87, sym-3, unc-84, unc-27, mex-6, mex-5, nsy-4, cdc-42, unc-94, wve-1, strd-1, mrck-1, vab-9, unc-54, par-6, dyn-1, mec-8, ani-1, mel-11, vab-19, sptf-3, nop-1, exc-6,
unc-22, fbn-1, ani-2, gex-3, unc-15, sma-1, rho-1, cyk-1, gex-2, spd-2, pph-6, toca-1, par-3, gpr-2, zen-4, gpr-1, sfa-1, pkc-3, abi-1, sax-7, nmy-1, noca-1, spc-1, goa-1, myo-3,
mlc-5, hmr-1, pak-1, let-502, mlc-4, cyk-4, kin-18, hmp-1, nmy-2, rga-4, rnf-1, par-5, ect-2, pat-10, apx-1, unc-70, tni-1, lin-5, unc-45, let-99, rga-2, ham-1, rga-3, saps-1, sym-4
